negative regulation of cholesterol biosynthetic process
Canis lupus familiaris, Gene Ontology annotations

Any process that stops, prevents, or reduces the frequency, rate or extent of the chemical reactions and pathways resulting in the formation of cholesterol.

Identifier: GO:0045541
Synonyms: down regulation of cholesterol biosynthetic process; down-regulation of cholesterol biosynthetic process; downregulation of cholesterol biosynthetic process; negative regulation of cholesterol anabolism; negative regulation of cholesterol biosynthesis; negative regulation of cholesterol formation
Parent terms: is a regulation of cholesterol biosynthetic process; is a negative regulation of cholesterol metabolic process; is a negative regulation of sterol biosynthetic process; is a negative regulation of alcohol biosynthetic process
Regulates: negatively regulates cholesterol biosynthetic process
Aspect: biological process
Evidence codes: IEA electronic annotation

Genes annotated directly: involved in, IEA (4):
APOE, ERLIN1, ERLIN2, MARCHF6
